Organism: Mus musculus
Source: Alliance of Genome Resources disease annotations
Evidence codes: IEA electronic annotation

Associated genes (4):
- Apob (apolipoprotein B): implicated via orthology, IEA based on APOB (Hsa)
- Apoe (apolipoprotein E): implicated via orthology, IEA based on APOE (Hsa)
- Mir31 (microRNA 31): marker via orthology, IEA based on MIR31 (Hsa)
- Tjp1 (tight junction protein 1): marker via orthology, IEA based on TJP1 (Hsa)

Further genes annotated to more specific terms (134):
- Abcc2 (ATP-binding cassette, sub-family C member 2)
- Adrb2 (adrenergic receptor, beta 2)
- Alb (albumin)
- Alox5 (arachidonate 5-lipoxygenase)
- Anxa2 (annexin A2)
- Anxa8 (annexin A8)
- Apc (APC, WNT signaling pathway regulator)
- Apoa1 (apolipoprotein A-I)
- Arid1a (AT-rich interaction domain 1A)
- Asph (aspartate-beta-hydroxylase)
- Atg101 (autophagy related 101)
- Bap1 (Brca1 associated protein 1)
- Becn1 (beclin 1, autophagy related)
- Braf (B-Raf proto-oncogene, serine/threonine kinase)
- Cdkn2a (cyclin dependent kinase inhibitor 2A)
- Cdkn2b (cyclin dependent kinase inhibitor 2B)
- Cycs (cytochrome c, somatic)
- Dact2 (dishevelled-binding antagonist of beta-catenin 2)
- Epo (erythropoietin)
- Epor (erythropoietin receptor)
- Ezh2 (enhancer of zeste 2 polycomb repressive complex 2 subunit)
- Fas (Fas cell surface death receptor)
- Fasl (Fas ligand)
- Fgf2 (fibroblast growth factor 2)
- Foxp3 (forkhead box P3)
- Fscn1 (fascin actin-bundling protein 1)
- Fut1 (fucosyltransferase 1)
- Fut2 (fucosyltransferase 2)
- Fut2b (fucosyltransferase 2B)
- Gata6 (GATA binding protein 6)
- Gnas (GNAS complex locus)
- Gstm1 (glutathione S-transferase, mu 1)
- Gstm2 (glutathione S-transferase, mu 2)
- Gstm3 (glutathione S-transferase, mu 3)
- Gstm6 (glutathione S-transferase, mu 6)
- Gstp1 (glutathione S-transferase, pi 1)
- Gstp2 (glutathione S-transferase, pi 2)
- Gstp3 (glutathione S-transferase pi 3)
- Hdac6 (histone deacetylase 6)
- Hgf (hepatocyte growth factor)
- Hsp90aa1 (heat shock protein 90, alpha (cytosolic), class A member 1)
- Hsp90ab1 (heat shock protein 90 alpha (cytosolic), class B member 1)
- Idh1 (isocitrate dehydrogenase 1 (NADP+), soluble)
- Idh2 (isocitrate dehydrogenase 2 (NADP+), mitochondrial)
- Il1r2 (interleukin 1 receptor, type II)
- Il4ra (interleukin 4 receptor, alpha)
- Il6 (interleukin 6)
- Ins1 (insulin I)
- Ins2 (insulin II)
- Kit (Kit proto-oncogene receptor tyrosine kinase)
- Kmt2c (lysine (K)-specific methyltransferase 2C)
- Kras (Kras proto-oncogene, GTPase)
- Krt7 (keratin 7)
- Lcn2 (lipocalin 2)
- Lrp1b (low density lipoprotein-related protein 1B)
- Mdm2 (MDM2 proto-oncogene)
- Met (met proto-oncogene, receptor tyrosine kinase)
- Mgmt (O-6-methylguanine-DNA methyltransferase)
- Mir152 (microRNA 152)
- Mir155 (microRNA 155)
- Mir192 (microRNA 192)
- Mir200b (microRNA 200b)
- Mir221 (microRNA 221)
- Mir494 (microRNA 494)
- Mki67 (antigen identified by monoclonal antibody Ki 67)
- Mmp2 (matrix metallopeptidase 2)
- Mmp9 (matrix metallopeptidase 9)
- Msln (mesothelin)
- Mthfr (methylenetetrahydrofolate reductase)
- Muc1 (mucin 1, transmembrane)
- Muc16 (mucin 16)
- Muc2 (mucin 2)
- Muc3a (mucin 3A, cell surface associated)
- Muc4 (mucin 4)
- Muc5ac (mucin 5, subtypes A and C, tracheobronchial/gastric)
- Muc5b (mucin 5, subtype B, tracheobronchial)
- Muc6 (mucin 6, gastric)
- Nat1 (N-acetyl transferase 1)
- Nat2 (N-acetyltransferase 2 (arylamine N-acetyltransferase))
- Nat3 (N-acetyltransferase 3)
- Ncam1 (neural cell adhesion molecule 1)
- Nos2 (nitric oxide synthase 2, inducible)
- Notch1 (notch 1)
- Nr1h4 (nuclear receptor subfamily 1, group H, member 4)
- Ogg1 (8-oxoguanine DNA-glycosylase 1)
- Osbp2 (oxysterol binding protein 2)
- Osbpl7 (oxysterol binding protein-like 7)
- Panx2 (pannexin 2)
- Pawr (pro-apoptotic WT1 regulator)
- Pbrm1 (polybromo 1)
- Pir (pirin)
- Ppia (peptidylprolyl isomerase A)
- Ppp3ca (protein phosphatase 3, catalytic subunit, alpha isoform)
- Prex2 (phosphatidylinositol-3,4,5-trisphosphate-dependent Rac exchange factor 2)
- Prrg4 (proline rich Gla (G-carboxyglutamic acid) 4 (transmembrane))
- Prss1 (serine protease 1 (trypsin 1))
- Prss1l (serine protease 1 (trypsin 1) like)
- Prss2 (serine protease 2)
- Prss3 (serine protease 3)
- Prss3l (serine protease 3 like)
- Prss56 (serine protease 56)
- Pten (phosphatase and tensin homolog)
- Ptgs2 (prostaglandin-endoperoxide synthase 2)
- Rac1 (Rac family small GTPase 1)
- Rassf8 (Ras association (RalGDS/AF-6) domain family (N-terminal) member 8)
- Reg1 (regenerating islet-derived 1)
- Reg2 (regenerating islet-derived 2)
- Rnf39 (ring finger protein 39)
- Rnf43 (ring finger protein 43)
- Runx1 (runt related transcription factor 1)
- Runx3 (runt related transcription factor 3)
- Slc4a4 (solute carrier family 4 (anion exchanger), member 4)
- Slc60a1 (solute carrier family 60 member 1)
- Slc7a5 (solute carrier family 7 (cationic amino acid transporter, y+ system), member 5)
- Smad4 (SMAD family member 4)
- Socs3 (suppressor of cytokine signaling 3)
- Sox17 (SRY (sex determining region Y)-box 17)
- Sox2 (SRY (sex determining region Y)-box 2)
- Tep1 (telomerase associated protein 1)
- Tgfb1 (transforming growth factor, beta 1)
- Tgfbr2 (transforming growth factor, beta receptor II)
- Thbs1 (thrombospondin 1)
- Tnc (tenascin C)
- Tnfaip3 (tumor necrosis factor, alpha-induced protein 3)
- Try10 (trypsin 10)
- Try4 (trypsin 4)
- Try5 (trypsin 5)
- Ttr (transthyretin)
- Ugt1a7c (UDP glucuronosyltransferase 1 family, polypeptide A7C)
- Ugt1a8 (UDP glucuronosyltransferase 1 family, polypeptide A8)
- Ugt1a9 (UDP glucuronosyltransferase 1 family, polypeptide A9)
- Wdhd1 (WD repeat and HMG-box DNA binding protein 1)
- Wnt9a (WNT family member 9A)
- Xpo1 (exportin 1)

Disease: bile duct cancer
A biliary tract cancer that is located in the bile duct.
Identifier: DOID:4606
Synonyms: bile duct cancers; bile duct tumor; Ca extrahepatic bile ducts; cancer of bile duct; cancer of the bile duct; malignant neoplasm of the extrahepatic bile duct
Parent terms: is a biliary tract cancer; is a Bile Duct Neoplasms
Child terms with annotated genes: bile duct carcinoma (134)
